GO term: negative regulation of epithelial cell proliferation involved in lung morphogenesis
Species: Macaca mulatta
Database: Gene Ontology annotations
Description: Any process that stops, prevents or reduces the frequency, rate or extent of epithelial cell proliferation involved in lung morphogenesis.
Identifier: GO:2000795
Parent terms: is a negative regulation of epithelial cell proliferation; is a regulation of epithelial cell proliferation involved in lung morphogenesis
Regulates: negatively regulates epithelial cell proliferation involved in lung morphogenesis
Aspect: biological process
Evidence codes: IEA electronic annotation

Genes annotated directly (1):
- NFIB (nuclear factor I B): involved in, IEA
